Organism: Homo sapiens
Source: miEAA, miRTarBase mature

microRNAs (27):
- hsa-miR-1827
- hsa-miR-219b-3p
- hsa-miR-302f
- hsa-miR-3140-3p
- hsa-miR-363-3p
- hsa-miR-3664-3p
- hsa-miR-3913-3p
- hsa-miR-3929
- hsa-miR-4433a-3p
- hsa-miR-4478
- hsa-miR-4649-3p
- hsa-miR-4695-5p
- hsa-miR-4722-5p
- hsa-miR-4768-3p
- hsa-miR-485-5p
- hsa-miR-489-3p
- hsa-miR-510-5p
- hsa-miR-512-5p
- hsa-miR-514a-3p
- hsa-miR-514b-3p
- hsa-miR-5690
- hsa-miR-665
- hsa-miR-6808-5p
- hsa-miR-6884-5p
- hsa-miR-6893-5p
- hsa-miR-7160-5p
- hsa-miR-940

microRNA set: PDPN
